Organism: Homo sapiens
Source: Harmonizome dataset HMDB Metabolites of Enzymes
Set type: metabolite
Association: protein-metabolite associations by manual literature curation
Measurement: association by literature curation

Genes (77):
- ABCB4 (ATP binding cassette subfamily B member 4)
- APOA5 (apolipoprotein A5)
- ARFGAP1 (ARF GTPase activating protein 1)
- ATP10A (ATPase phospholipid transporting 10A (putative))
- ATP10B (ATPase phospholipid transporting 10B (putative))
- ATP10D (ATPase phospholipid transporting 10D (putative))
- ATP11A (ATPase phospholipid transporting 11A)
- ATP11B (ATPase phospholipid transporting 11B (putative))
- ATP11C (ATPase phospholipid transporting 11C (ATP11C blood group))
- ATP8A1 (ATPase phospholipid transporting 8A1)
- ATP8A2 (ATPase phospholipid transporting 8A2)
- ATP8B1 (ATPase phospholipid transporting 8B1)
- ATP8B2 (ATPase phospholipid transporting 8B2)
- ATP8B3 (ATPase phospholipid transporting 8B3)
- ATP8B4 (ATPase phospholipid transporting 8B4 (putative))
- ATP9A (ATPase phospholipid transporting 9A)
- BDH1 (3-hydroxybutyrate dehydrogenase 1)
- CEPT1 (choline/ethanolamine phosphotransferase 1)
- CHKA (choline kinase alpha)
- CHPT1 (choline phosphotransferase 1)
- CLC (Charcot-Leyden crystal galectin)
- LCAT (lecithin-cholesterol acyltransferase)
- LPCAT1 (lysophosphatidylcholine acyltransferase 1)
- LPCAT2 (lysophosphatidylcholine acyltransferase 2)
- LPCAT3 (lysophosphatidylcholine acyltransferase 3)
- LRAT (lecithin retinol acyltransferase)
- LYPLA1 (lysophospholipase 1)
- LYPLA2 (lysophospholipase 2)
- MOGAT2 (monoacylglycerol O-acyltransferase 2)
- PCTP (phosphatidylcholine transfer protein)
- PCYT1A (phosphate cytidylyltransferase 1A, choline)
- PCYT1B (phosphate cytidylyltransferase 1B, choline)
- PEBP1 (phosphatidylethanolamine binding protein 1)
- PEBP4 (phosphatidylethanolamine binding protein 4)
- PEMT (phosphatidylethanolamine N-methyltransferase)
- PITPNA (phosphatidylinositol transfer protein alpha)
- PITPNB (phosphatidylinositol transfer protein beta)
- PITPNM1 (phosphatidylinositol transfer protein membrane associated 1)
- PITPNM2 (phosphatidylinositol transfer protein membrane associated 2)
- PITPNM3 (PITPNM family member 3)
- PLA2G10 (phospholipase A2 group X)
- PLA2G12A (phospholipase A2 group XIIA)
- PLA2G12B (phospholipase A2 group XIIB)
- PLA2G15 (phospholipase A2 group XV)
- PLA2G1B (phospholipase A2 group IB)
- PLA2G2A (phospholipase A2 group IIA)
- PLA2G2C (phospholipase A2 group IIC)
- PLA2G2D (phospholipase A2 group IID)
- PLA2G2E (phospholipase A2 group IIE)
- PLA2G2F (phospholipase A2 group IIF)
- PLA2G3 (phospholipase A2 group III)
- PLA2G4A (phospholipase A2 group IVA)
- PLA2G4B (phospholipase A2 group IVB)
- PLA2G4C (phospholipase A2 group IVC)
- PLA2G4D (phospholipase A2 group IVD)
- PLA2G4E (phospholipase A2 group IVE)
- PLA2G4F (phospholipase A2 group IVF)
- PLA2G5 (phospholipase A2 group V)
- PLA2G6 (phospholipase A2 group VI)
- PLB1 (phospholipase B1)
- PLCD3 (phospholipase C delta 3)
- PLD1 (phospholipase D1)
- PLD2 (phospholipase D2)
- PLD3 (phospholipase D family member 3)
- PLD4 (phospholipase D family member 4)
- PLD6 (phospholipase D family member 6)
- PLSCR1 (phospholipid scramblase 1)
- PLSCR2 (phospholipid scramblase 2)
- PLSCR3 (phospholipid scramblase 3)
- PLSCR4 (phospholipid scramblase 4)
- PLSCR5 (phospholipid scramblase family member 5)
- PLTP (phospholipid transfer protein)
- PNPLA6 (patatin like domain 6, lysophospholipase)
- PTDSS1 (phosphatidylserine synthase 1)
- SCGB1A1 (secretoglobin family 1A member 1)
- SGMS1 (sphingomyelin synthase 1)
- SGMS2 (sphingomyelin synthase 2)

Gene set: PC(18:3(6Z,9Z,12Z)/24:1(15Z))
Link: http://www.hmdb.ca/metabolites/HMDB08191
